Organism: Homo sapiens
Source: miEAA, miRTarBase mature

microRNAs (16):
- hsa-miR-3135b
- hsa-miR-143-5p
- hsa-miR-4284
- hsa-miR-5698
- hsa-miR-5693
- hsa-miR-122-5p
- hsa-miR-6773-3p
- hsa-miR-3652
- hsa-miR-500b-3p
- hsa-miR-4430
- hsa-miR-6879-3p
- hsa-miR-24-3p
- hsa-miR-335-5p
- hsa-miR-504-3p
- hsa-miR-215-3p
- hsa-miR-6499-3p

microRNA set: PGBD5
